FAD transmembrane transporter activity (GO:0015230)
Homo sapiens, miEAA, GO Annotations indirect mature

microRNAs (70):
- hsa-let-7b-5p
- hsa-miR-1236-3p
- hsa-miR-1247-3p
- hsa-miR-132-3p
- hsa-miR-141-5p
- hsa-miR-16-5p
- hsa-miR-194-5p
- hsa-miR-196a-5p
- hsa-miR-212-3p
- hsa-miR-2276-5p
- hsa-miR-25-3p
- hsa-miR-3137
- hsa-miR-3160-3p
- hsa-miR-32-5p
- hsa-miR-339-5p
- hsa-miR-363-3p
- hsa-miR-367-3p
- hsa-miR-3689d
- hsa-miR-377-5p
- hsa-miR-4287
- hsa-miR-4422
- hsa-miR-4433a-3p
- hsa-miR-4469
- hsa-miR-4487
- hsa-miR-4496
- hsa-miR-455-3p
- hsa-miR-4676-5p
- hsa-miR-4685-3p
- hsa-miR-4691-5p
- hsa-miR-4704-3p
- hsa-miR-4713-5p
- hsa-miR-4722-5p
- hsa-miR-4753-3p
- hsa-miR-4768-3p
- hsa-miR-4768-5p
- hsa-miR-4775
- hsa-miR-4795-3p
- hsa-miR-483-3p
- hsa-miR-501-5p
- hsa-miR-526b-5p
- hsa-miR-558
- hsa-miR-5681b
- hsa-miR-575
- hsa-miR-578
- hsa-miR-590-3p
- hsa-miR-6086
- hsa-miR-6134
- hsa-miR-629-3p
- hsa-miR-642a-5p
- hsa-miR-6499-3p
- hsa-miR-6515-3p
- hsa-miR-6516-5p
- hsa-miR-668-3p
- hsa-miR-6792-3p
- hsa-miR-6799-5p
- hsa-miR-6809-3p
- hsa-miR-6833-3p
- hsa-miR-6835-3p
- hsa-miR-6851-5p
- hsa-miR-6858-3p
- hsa-miR-6867-3p
- hsa-miR-6880-5p
- hsa-miR-6892-3p
- hsa-miR-7113-3p
- hsa-miR-766-5p
- hsa-miR-7847-3p
- hsa-miR-9-3p
- hsa-miR-92a-3p
- hsa-miR-92b-3p
- hsa-miR-98-5p
